# Capillary Intermediate CL0002144

Organism: Homo sapiens
Source: Enrichr library Azimuth Cell Types 2021
Set type: marker genes of a cell type
Resource: https://azimuth.hubmapconsortium.org/

Genes (10):
ACVRL1 EPAS1 GALNT18 IPO7 PECAM1 RALA SH3BP5 SRSF11 VAT1 WWTR1
